Abnormality of the fallopian tube
Homo sapiens, DisGeNET, all sources

UMLS: C0281842
Class: Anatomical Abnormality

Score 0.1 to 0.3 (22):
BARD1 BRCA1 BRCA2 COX7B FANCB HCCS MRE11 NBN PLG PTEN RAD51 RAD51C RAD51D TP53 WT1 RAD50 CHEK2 NDUFB11 PALB2 BRIP1 HYLS1 KIF7
